Organism: Mus musculus
Source: Enrichr library TRANSFAC and JASPAR PWMs
Set type: genes with a predicted binding motif of a transcription factor near the promoter
Resource: http://jaspar.genereg.net/html/DOWNLOAD/

Genes (1265):
Nlrp4c, Stag3, Shc1, Smarcd1, Stx11, Tmx1, R3hcc1, Bub3, Ptcra, Plgrkt, Akt2, Snu13, Dppa4, Cep250, Dock6, Lalba, Shmt1, Ttc28, Or2t45, Nip7, Tsfm, H1f9, Gpr35, Cutal, Mpc1l,
Trap1a, Igdcc3, Borcs8, Sh2d1b1, Tchp, Usf3, Snrnp70, Ptpn23, Nploc4, Hmgb2, Ttll1, Brwd3, Card14, Rgs5, Ddx46, Nanos2, Abca17, Tgoln2, Ifitm6, Atox1, Or51a10, Nacc1, Rad54l2, Zc3h12a, Dpp9,
Mroh7, Hacd2, Tnfaip8, Birc3, Arl15, Oacyl, Arl2, Tmem232, Abcc2, Cdk12, Gucy2e, Pcgf3, Myrf, Smarcc1, Eif4h, Sat1, Spata31d1a, Kif11, Cxxc1, Upk2, Osbpl11, Cpsf1, Spsb2, Ubap1, Cops6,
Gfy, Tm9sf1, Oat, Ankrd45, Sipa1l3, Rtf2, Nxt2, Ankrd40, Acp2, Galr2, Lat2, Or7g21, Wfdc18, Iars1, Csdc2, Vps53, Zfp653, Pafah1b2, Dydc1, Pfdn4, Rrp1b, Pdxdc1, Pced1a, Rnf182, Ccdc97,
Dhps, Ccdc183, Endog, Mei1, Ptpro, Prss29, Drg1, Asic3, Cltb, Grhl1, Setd1a, Iqcf1, Zbed6, Pfas, Slc35g1, Pkd1, Cgref1, Usp8, Cdx4, Glg1, Tuba8, Gle1, Tbc1d31, Plvap, Hgh1,
Dclre1b, Nub1, Zc3h11a, Carnmt1, Eif3c, Snrnp35, Ctnnbip1, Smarcd2, Psmc3ip, Thap11, Kif23, Cdk9, Rbm42, Sf3b1, Syvn1, Cib3, Ubxn11, Rhebl1, Selenbp2, Tlcd3a, Fmc1, Rabep2, C80913, Mcm9, G2e3,
Epcip, Slc25a31, BC068281, Cptp, Metap1, Slc25a18, Pigm, Inka1, Pik3cb, Rnase9, Kpna2, Dpy30, Psmb2, Gm128, Muc5b, Carm1, Rbm34, Radx, Lgi3, Tmem44, Or55b3, Rfxap, Mks1, Ogg1, Ear6,
Tcea2, Ltf, Ccdc120, Itgae, Cd248, Itgb5, Katnal1, Zc3hc1, Plekho2, Col8a2, Csk, Mpzl3, Sanbr, Pcmt1, Dnajc5g, Rita1, Prtn3, Rabif, Borcs5, Pgam2, BC019943, Ifi205, Actr5, Slc25a32, Dnajb6,
Eif2s3x, Mcf2l, Cimip2b, Rrp7a, Mrs2, Slc16a4, Senp3, Slc35c1, Nrarp, Scn11a, Prss32, Rpp25l, Akap17b, Pgam5, Tra2a, Or2ag1, Smc1b, Styx, Kifc1, Or2b2, Tti1, Umps, Thpo, Fkbp1b, Oaz2-ps,
Dvl1, Lgals1, Tmem145, Dcxr, Nop10, Apobec4, Kiss1, Pramel16, Ttl, Ankle2, Gpha2, Hesx1, Slc25a51, Dhx16, Rmnd5a, Spc25, Socs4, Ppil2, Pank3, Dnajc18, Ugt1a9, Fzd3, Rassf2, Tomm7, Tmem120a,
Zfp612, H2-Ob, Crls1, Ice2, Iba57, Bsg, Wdr76, Slc6a8, Mc1r, Asxl2, Lypd4, Slc10a1, Smpd4, Scp2, Ptgds, Stard10, Stim1, Vwce, Rpl4, RAB1, Abcb9, Nol12, Aebp1, Tex15, Msl2,
Arl10, Mef2b, Rln3, Gfm2, Mvb12a, Mapk8ip1, Prkrip1, Stx4a, Il17rd, Rps24, Tcirg1, Zcchc8, Cfap74, Dppa3, Ccdc86, Zfp637, Slu7, Pcid2, Tmem191, Chrd, Smim33, Arpc3, Ccdc146, Copb1, Stac2,
Lefty2, Fblim1, Mcoln1, Ttll6, Uba1y, Taf6, Itih4, Hdac6, Grap, Appl2, Slc27a5, Mcts1, Dmrtb1, Sqstm1, Zgpat, Ubxn8, Gadd45b, Ip6k1, Atat1, BC125332, 1700013G24Rik, BC030867, Creb3l3, Mtm1, Acbd5,
Zfp672, Faap100, Gtpbp3, Eif1ad, Ano8, Eef2k, Chrna10, Rps15, Cmtm8, Tpra1, Zfp143, BC031181, Zfp219, Plekhb1, 2210016L21Rik, Gpt2, Acap1, Fance, Gemin5, Hpd, Vwa1, Ucp1, Ddx10, Cwc25, Suds3,
Lrat, Ccdc138, Rnf26, Doc2g, Rffl, Slc17a5, 4930524B15Rik, Rpl9, Fam185a, Zcchc10, Sbno1, Raver1, Wasf2, Ghdc, Ltv1, Ttc14, Magoh, Gmcl1, Rpl10l, Tm4sf5, Abhd14a, Wdr81, Igtp, Lzts3, Gpx6,
Fahd2a, Sec24a, Rnf111, Samm50, Hif3a, Tmem186, BC003331, Naa25, Zfp821, P3r3urf, Tmem70, Rbm47, Utp6, Rnaseh1, Adat1, Dhdh, Fbxo6, Cndp2, Bag6, Tbc1d25, Prelid2, Pxn, Cnr2, Adarb2, Oxr1,
Usp36, Or4k45, Ifna11, Ang3, Slc4a3, Srsf5, BC051665, Thyn1, Gfpt1, Ttbk1, Thoc1, Ccdc121, Ceacam10, Adsl, Trpc4ap, Supt7l, Rrp15, Slx4ip, Rbms2, Ddit4, Ear7, Prr13, Mtf2, Stox1, Slc13a2,
Bnipl, Tcp11, Sdad1, Patl2, Ddx31, Spry3, Rbck1, Phb1, Timd5, Acsm2, H2-Q10, Ebna1bp2, Ankrd33b, Mcm2, Tmem120b, Pik3cd, Mnx1, Gins4, Cpt1b, Or5bw2, Lmbr1l, Phf20, Galk1, Cenpt, Zfp217,
Ttc27, Rbm8a2, S1pr2, B4galnt4, Tmem115, Hcrt, Max, Slc35a5, Grina, Hipk1, Asf1b, Dctn6, Casp3, Aspscr1, Zswim8, Rpl27, Ceacam16, Ang, Rph3a, Slc35g2, Ptdss2, Meaf6, Mcmbp, Rpp14, Lyrm2,
Rpl36, Tor1b, Actn4, Fam178b, Zwint, Senp7, Stpg3, Prpf4b, Nbr1, Klhl11, Neurl1a, Ndufv2, Tubb2a, Or8g52, Oasl2, Npm2, Gm7244, Spata22, Taf8, Prmt6, Map7d3, Tmem201, Tefm, H2-M5, Ppp2r2a,
Irak4, Zfp239, F2r, Hnrnpr, Krt26, Taf12, Slc3a2, Ccndbp1, Mdn1, Cstf2t, Otud3, Ptov1, Papola, Lypla1, Morn3, Ankrd10, Atf7ip2, Sdcbp2, Npepl1, Lrwd1, Pgap2, Flvcr2, Nolc1, Dctpp1, Cdh13,
Tmem94, Inhbe, Lrrc51, Dio1, Dld, Cd59b, Sf1, Pak1ip1, Znrd2, Ccdc180, Tpx2, Rnase4, Cers2, Mul1, Oip5, Fos, Dohh, Npl, Pet117, Tbxa2r, Kntc1, Ywhah, Smarca5, Cfl2, Rmdn3,
Clpx, Elane, Zfp622, Stil, P2rx4, Or2d2b, Dhrs11, Ccdc134, Btrc, Kpna6, Ksr1, Tnfsf12, Atp5f1c, Vps18, Slc25a25, Pa2g4, Phax, Cdhr2, Ctsl, Trim67, Rmi2, Lin37, Trex1, BC096441, C2cd4c,
Pigyl, Ccnjl, Pms2, Alkbh4, H2az2, Tor2a, Spats1, Ikbip, Zan, Eif4e, Gemin6, Eif4ebp2, LTO1, Ccar2, Psmc5, Cdk1, Dkkl1, Gm4922, Clpsl2, Crocc, 4930590J08Rik, Proz, Ndufb9, Ckb, Slc35g3,
Lrrc8a, Dkk4, Npas1, Drc8, Alppl2, Flad1, Dnaaf4, Nfyc, Siral2, Pex26, Armh3, Cenpm, Farsa, Tnpo3, Rnf224, Cep164, Sap30bp, Rps26, Taf1c, Anp32e, Capn15, N4bp2l2, Creld2, Il18r1, Tmem222,
Cyp1a2, Zfp759, Cbl, Rprd2, Spata31g1, Dcdc2b, Fam50a, Smarcad1, Zfp598, Cmtm6, Agmat, Sys1, Rpl3l, Ubxn1, Timm17a, Polr3a, Lif, Dpagt1, Rbm17, Nup155, 4930447C04Rik, Sapcd2, Vps72, Ptcd1, Vmn1r88,
Tmem223, Mb, Gpr179, Tbc1d10a, 2010003K11Rik, Fam219b, Sec13, Ythdc1, Nfyb, L1td1, Cilp, Ccar1, Hrk, Dcaf13, Gpc2, Slc35d2, Hells, Slc1a5, Apom, Xpo6, E230025N22Rik, Ccnb1, Il18, Tomm22, Eloa,
Srarp, Gadd45g, Rnf121, Supt5, D2hgdh, Nme4, Scpep1, Ypel5, Zswim2, Rps6ka4, Exd2, Gm12250, Hnrnpf, Pom121, Hmgcl, Coq6, Ano7, Gas2l2, Rgl2, Rps5, Nanos3, Rc3h2, Gdi2, Zfp810, Fitm1,
Cfp, Pih1d1, Rmdn2, Mfap4, Denr, Tnp1, Rai1, Rpa2, Lrch4, Nqo1, Myo18a, Rhobtb2, Prss46, Spata2, Tnfrsf18, Atad5, Krt2, Zfp873, Ninj1, Kat14, Usp11, Psme1, Or10ad1, Gng14, Ddah2,
Fgfr4, Tut7, Glmn, Nagpa, Slc25a38, Oxld1, Grb2, Cox7a1, Lypd5, Ptcd3, Sae1, Zfp867, Prx, Clec5a, Rptn, Hikeshi, Nudt13, Necap2, Dnajc28, H2ax, Rexo4, Kmt5a, Crat, Vcf1, Gpr75,
Pum1, Pitpnm2, Csnk1a1, Lrch2, Dppa2, L3mbtl2, Sec31a, Ttc13, Pip4k2b, Clic1, Smpd1, Abhd16a, Dedd, Lcn12, Flacc1, Rpap1, Ppp5c, Pde6d, Aagab, Eid3, AW146154, Ccnb2, Slc12a2, Baz1a, Lmln,
Ap1m2, Pla2g5, Dbt, Scaf4, Ccng1, Eif4e2, Snx25, Tmem167b, Ubxn10, Bace1, Zcrb1, Asb16, Mpzl2, Tmem11, Uba52, Sell, Kifc3, Sh3bp5, Zfp148, Naf1, Smco2, Zfp597, Nsmce3, Cdc42ep4, Zbtb34,
Tsn, Nudc, Rpl7l1, Fhip2b, Nsd3, Or5w1, Fuz, Rsrc2, Sdsl, Mrps22, Tnrc6b, Lrrc47, Rps19, Usp45, Yif1b, Caskin1, Man1b1, Fdps, Fbxo42, Smco1, Cox4i2, Sars2, Gpd1l, Tmem41b, Ppp1r14b,
Nudt19, Serf2, Nckap1, Med27, Sec61a2, Nav1, Ddx39a, Tgoln1, Cbs, Arhgap39, Hspb1, Tmed4, Cd80, Klf9, Nusap1, Pex1, Kdm4c, Kat8, Mgrn1, Zfp574, Ensa, Tcf23, Sdcbp, Txnl4a, Naa16,
Npr1, Clec2i, Zmat3, Nrip2, Vmn2r8, Eloc, Fam169b, Dync1i2, Idh3b, Gm11545, Tspan2, Lman1l, Vps8, Asb13, Slc44a4, H2-Q2, 6430550D23Rik, Tars2, Fbxw8, Rad17, Selenoo, Supt20, Dph6, Cdkn2aip, Or10a49,
Wdr59, Itpkc, Smok2b, Exosc9, Taf13, Arih2, Myadm, Gipc3, Fancd2, Rpl35a, Mast2, Ghrh, Ang5, Tead2, Slc4a1, Pfn4, Psmd10, Slc26a5, Epcam, Dpcd, Spata33, Blm, Dhx34, Synb, Ca5a,
Rrp12, Zfp692, Spata25, Srsf4, Srpk1, Cdkn2d, Nmnat1, Upp1, Cox6a1, Snrpc, Smpd5, Ppp1r14d, Lsm10, Stac3, Wdr43, Pex39, Trmt1, Dennd4c, Zfp949, Klrg2, Rps9, Csrnp2, Mcmdc2, Cimap1b, Slc23a1,
Bcam, Leo1, Aen, Apoc2, H2AFB1, Atg2a, Cuedc1, Crnkl1, Abl1, Ube2o, Ripply3, Cdip1, Pcdhga1, Kansl2, Morf4l1, Tamm41, Vmn1r89, Casp8ap2, Rimbp2, Oscp1, Entpd8, Plscr4, Tnfaip2, Gnpat, Nf2,
Rpl30, Arl5c, Gpn3, 1700001O22Rik, Cd28, Cct8l1, Dek, Meox1, Rbm19, Dennd1a, Ptpn11, Defb30, Ifnar2, Them7, Slc25a21, Glb1l, Lurap1, Cplane1, Dnmt1, Srms, Sap18b, Tmem238, Ehd3, Rigi, Atp5mk,
Wdr45, Ncoa5, Fam216a, Tln2, Rab23, Lct, Trappc6b, Snx5, Zfp420, Lhfpl5, Ranbp3, Ccdc62, Chaf1a, Nudt15, Ino80c, Terb2, Tmem82, Slc7a6, Prorsd1, Dhrsx, Arhgap1, Nin, Lcor, Irf7, Tex11,
Ttbk2, Vdac2, AW146020, Caml, Icosl, Abhd17a, DUXBL, Sap18, Ccdc92b, Zfp451, Zfp7, Ct55, Srp9, Tnks2, Clec1b, Mrps12, Zscan21, Trappc4, Timd2, Plrg1, Rfc4, Haus6, Tmco2, Ccdc93, Rnf14,
Cadps2, Sars1, A630073D07Rik, Duxbl1, Upk3bl, Rufy3, Zbtb10, Asb8, Jakmip3, Rnf10, Ctsa, Pim3, Capg, Tsen15, Slc25a44, B230219D22Rik, Zfp408, Ifi211, 1700109H08Rik, Acer1, Rsu1, Larp4, Hyi, Folr1, Micall2,
Bcas3, Nlrp12, Tgif1, Aoc1l1, Grpel1, Stk38l, Bax, Fam234a, Kdf1, Strc, Rab27a, Calm5, Pde4dip, Gli1, Gpd1, Amhr2, Kif20b, Qsox2, Slc10a3, Snrpb, Slc35e3, Glo1, Pcyt1a, Trim54, Atp6v1e1,
Metap2, Foxn2, Vcp, Ifna2, Taf3, Arhgef2, Pard6a, Rps2, Hnrnpab, Zfp382, Gpatch3, Ccm2, Luc7l2, Kif18b, Hnf1a, Cfc1, Sbp, Casp12, Mtfr1, Rimbp3, Usp38, Dgkz, Cphx1, S1pr4, Ifi204,
Slc27a4, Golt1a, Dnm2, Zar1l, Btn2a2, Psmd9, Rnf151, Tstd3, Dnaja3, Pth2, 1110034A24RIK, Lyz1, Dnajc12, Lman2l, Gldc, Naxe, Erf, BC027231, Cetn3, Cyp2ab1, Tmem237, Amigo1, Rhox13, Clcn3, Tas1r1,
Tnip1, Fsaf1, Upk3b, Sart1, Pramel11, Znrf1, Mamdc4, Taf7l, Zfp28, Cmtm4, Orai1, Bcap29, Tsc1, Stmn3, Nectin4, Kctd6, Zmym1, Or14c45, Lurap1l, Cdk11b, C1ql2, Padi4, Ruvbl1, Nup35, Prr14,
Cul3, Aldh6a1, Dusp11, Ier3, 4933411K16Rik, Eps15, Hmox2, Btbd9, Tmem74b, Skint6, Ccdc122, Ten1, Pak4, Tceanc2, Rpl37a, Tnfrsf9, Cenpn, Catip, Aldh7a1, Pabir1, Fut2b, Mafa, Armc9, Spock1, Cpt2,
Slc6a9, Rint1, 4930579G24Rik, Adam15, Cisd3, Kank3, Rnf207, Polr2g, Serping1, Pam16, Myh7, Atraid, Cdk7, Crtap, Prss34, Pi16, Slc51a, Gnrh1, Ap1s1, Actr6, Fcer2a, Kazn, Rpl26, Zfp229, Mzf1,
Sult2b1, Katnbl1, Mia2, Cep192, Sgsm2, Ckmt2, Pcdha7, Rbm14, Ubn2, Rtn2, Slc25a16, Tmco1, Prrg2, Adam21, Sgk3, Psmb6, Tubgcp3, Oser1, Abcb1b, Tpm3, Znhit2, Rilpl2, Cldn19, Paf1, Pdk1,
Syngr3, Snw1, Ddb2, Appl1, Lmbr1, Cdkn1a, Sun2, Pou2af1, Pkn3, Abcc10, Ccdc9, Pcyt1b, Cyp4x1, Atf2, Igsf23, Sgta, Rps18, Tacr3, Frmd6, Erp29, Serinc3, Faap20, Gtpbp4, Srsf9, Sbf1,
Set, Lrrc39, Sfi1, Dnajb13, Tmbim4, Atxn7, Gata1, Rbm27, Abcb7, Saxo5, Arhgap42, Tpr, Sema4d, Fam107a, Zfp784

Gene set: TP53 (mouse)
